Organism: Homo sapiens
Source: MSigDB 2026.2.Hs, GO molecular function

Members (16):
- SLC26A1 (solute carrier family 26 member 1)
- SLC4A1 (solute carrier family 4 member 1 (Diego blood group))
- SLC26A5 (solute carrier family 26 member 5)
- SLC26A9 (solute carrier family 26 member 9)
- SLC26A11 (solute carrier family 26 member 11)
- SLC26A8 (solute carrier family 26 member 8)
- SLC26A3 (solute carrier family 26 member 3)
- SLC26A6 (solute carrier family 26 member 6)
- SLC26A4 (solute carrier family 26 member 4)
- SLC4A8 (solute carrier family 4 member 8)
- SLC26A2 (solute carrier family 26 member 2)
- SLC4A2 (solute carrier family 4 member 2)
- SLC4A10 (solute carrier family 4 member 10)
- SLC26A7 (solute carrier family 26 member 7)
- SLC4A3 (solute carrier family 4 member 3)
- SLC4A9 (solute carrier family 4 member 9)

Gene set: GOMF_BICARBONATE_MONOATOMIC_ANION_ANTIPORTER_ACTIVITY
bicarbonate:monoatomic anion antiporter activity
Exact source: GO:0140829
